OACM5-1
Homo sapiens, Harmonizome dataset Sanger Dependency Map Cancer Cell Line Proteomics

cell line derived from -666 (Catalogue of Somatic Mutations In Cancer)

Link: https://cellmodelpassports.sanger.ac.uk/passports/SIDM00444
Set type: cell line
Association: gene-cell line associations by differential expression of genes across cell lines
Measurement: protein expression by mass spectrometry

Higher abundance (98):
- ATP6AP2 (ATPase H+ transporting accessory protein 2)
- DDX39B (DExD-box helicase 39B)
- COPS5 (COP9 signalosome subunit 5)
- S100A13 (S100 calcium binding protein A13)
- CXCL11 (C-X-C motif chemokine ligand 11)
- GSN (gelsolin)
- F5 (coagulation factor V)
- MVD (mevalonate diphosphate decarboxylase)
- SLC5A3 (solute carrier family 5 member 3)
- COPS7A (COP9 signalosome subunit 7A)
- PDIA6 (protein disulfide isomerase family A member 6)
- SIL1 (SIL1 nucleotide exchange factor)
- CYB5B (cytochrome b5 type B)
- NOA1 (nitric oxide associated 1)
- SERPINA3 (serpin family A member 3)
- ATG3 (autophagy related 3)
- TRIM32 (tripartite motif containing 32)
- ERP44 (endoplasmic reticulum protein 44)
- BCKDHA (branched chain keto acid dehydrogenase E1 subunit alpha)
- FKBP2 (FKBP prolyl isomerase 2)
- APMAP (adipocyte plasma membrane associated protein)
- MYDGF (myeloid derived growth factor)
- NQO2 (N-ribosyldihydronicotinamide:quinone dehydrogenase 2)
- PDCL3 (phosducin like 3)
- BCKDHB (branched chain keto acid dehydrogenase E1 subunit beta)
- B3GAT3 (beta-1,3-glucuronyltransferase 3)
- SYNGR1 (synaptogyrin 1)
- PRSS23 (serine protease 23)
- SLMAP (sarcolemma associated protein)
- LAP3 (leucine aminopeptidase 3)
- COPS2 (COP9 signalosome subunit 2)
- PTMS (parathymosin)
- MB (myoglobin)
- MICB (MHC class I polypeptide-related sequence B)
- ISYNA1 (inositol-3-phosphate synthase 1)
- HSPA2 (heat shock protein family A (Hsp70) member 2)
- ALDH7A1 (aldehyde dehydrogenase 7 family member A1)
- EZR (ezrin)
- MANF (mesencephalic astrocyte derived neurotrophic factor)
- VKORC1 (vitamin K epoxide reductase complex subunit 1)
- HSD3B1 (hydroxy-delta-5-steroid dehydrogenase, 3 beta- and steroid delta-isomerase 1)
- FKBP8 (FKBP prolyl isomerase 8)
- S100A2 (S100 calcium binding protein A2)
- TANC1 (tetratricopeptide repeat, ankyrin repeat and coiled-coil containing 1)
- PIP5K1C (phosphatidylinositol-4-phosphate 5-kinase type 1 gamma)
- TKT (transketolase)
- RAD54L (RAD54 like)
- GOT1 (glutamic-oxaloacetic transaminase 1)
- PARK7 (Parkinsonism associated deglycase)
- AKR1C1 (aldo-keto reductase family 1 member C1)
- SEC13 (SEC13 homolog, nuclear pore and COPII component)
- SPATS2L (spermatogenesis associated serine rich 2 like)
- NAMPT (nicotinamide phosphoribosyltransferase)
- TXNDC12 (thioredoxin domain containing 12)
- S100A4 (S100 calcium binding protein A4)
- ASMTL (acetylserotonin O-methyltransferase like)
- CALR (calreticulin)
- ARHGAP18 (Rho GTPase activating protein 18)
- AKR1C3 (aldo-keto reductase family 1 member C3)
- PRDX4 (peroxiredoxin 4)
- IFT27 (intraflagellar transport 27)
- NENF (neudesin neurotrophic factor)
- EEF1G (eukaryotic translation elongation factor 1 gamma)
- EIF5A (eukaryotic translation initiation factor 5A)
- NAGA (alpha-N-acetylgalactosaminidase)
- TRMT1L (tRNA methyltransferase 1L)
- NECAB2 (N-terminal EF-hand calcium binding protein 2)
- ARPIN (actin related protein 2/3 complex inhibitor)
- RPS10 (ribosomal protein S10)
- ZNF787 (zinc finger protein 787)
- MAP2K2 (mitogen-activated protein kinase kinase 2)
- NQO1 (NAD(P)H quinone dehydrogenase 1)
- SAP30 (Sin3A associated protein 30)
- GANAB (glucosidase II alpha subunit)
- CLN6 (CLN6 transmembrane ER protein)
- CLPTM1L (CLPTM1 like)
- HMGCS1 (3-hydroxy-3-methylglutaryl-CoA synthase 1)
- SDF4 (stromal cell derived factor 4)
- CRYAB (crystallin alpha B)
- SKP1 (S-phase kinase associated protein 1)
- DHODH (dihydroorotate dehydrogenase (quinone))
- AKR1D1 (aldo-keto reductase family 1 member D1)
- TMEM179B (transmembrane protein 179B)
- AKR1C2 (aldo-keto reductase family 1 member C2)
- OPLAH (5-oxoprolinase, ATP-hydrolysing)
- TMSB4X (thymosin beta 4 X-linked)
- PSMB5 (proteasome 20S subunit beta 5)
- GPT2 (glutamic--pyruvic transaminase 2)
- CRELD2 (CRELD disulfide isomerase 2)
- IRF2BPL (interferon regulatory factor 2 binding protein like)
- ABCE1 (ATP binding cassette subfamily E member 1)
- TMEM205 (transmembrane protein 205)
- FBXO2 (F-box protein 2)
- WAC (WW domain containing adaptor with coiled-coil)
- RCN2 (reticulocalbin 2)
- FUT8 (fucosyltransferase 8)
- CEP44 (centrosomal protein 44)
- PSMD8 (proteasome 26S subunit, non-ATPase 8)

Lower abundance (99):
TGS1 HMOX2 MRPS14 SPEN CRIPT PKN1 NDUFS5 CANT1 GVINP1 FNDC3B AMPH COXFA4 MTCH1 NDUFS4 DDX54 SPTY2D1 REXO4 CBX8 SMARCD2 SENP1 MED14 NDUFS6 NDUFS1 SIT1 DDX56
NOL3 DHX37 ALG1 RAB35 LRIF1 NDUFA5 APOLD1 NDUFS7 RHOG SLC25A22 DRC11 EGLN1 NDUFV1 RBM28 NDUFAF1 RNF25 IFT140 UBTD1 OSBPL1A NDUFS3 NCOA5 COX6C MAP3K7 NRBF2 NSA2
ARHGAP21 MAD1L1 RALA ACOT1 DHRSX NDUFS8 ATP1A2 BUD31 TOMM70 SESN2 MICU1 TRBV7-6 WARS2 PLCG2 MT-CO2 RAPH1 RBMS2 AMDHD2 XPC SMARCC2 RSL24D1 NDUFB4 MPLKIP RPF1 SP1
COX7C COX6B1 POLR1B PRPH SHMT2 LARP4 KDM2A NDUFA2 SURF6 COX7A2 COX5B PPIF SMARCE1 BET1L DST GFER NDUFB9 GLYR1 SRBD1 YAP1 COMMD9 ARHGAP25 MANBAL NUBPL
